# Tegaserod

Organism: Homo sapiens
Source: DSigDB
Evidence: PubChem bioassay activity

Targets (3):
- HTR2B (5-hydroxytryptamine receptor 2B)
- HTR4 (5-hydroxytryptamine receptor 4)
- VDR (vitamin D receptor): Potency 13.4481 uM
